# COACH syndrome

Organism: Rattus norvegicus
Source: Rat Genome Database disease ontology annotations
Evidence codes: ISO sequence orthology

A syndrome characterized by autosomal recessive inheritance of cerebellar vermis hypo/aplasia, oligophrenia, ataxia, ocular coloboma, and hepatic fibrosis that has material basis in homozygous or compound heterozygous mutation in one of 3 genes (TMEM67, CC2D2A, RPGRIP1L).

Genes annotated directly (3):
- Ahi1 (Abelson helper integration site 1): ISO from ClinVar PMID:16453322
- Ofd1 (Ofd1 centriole and centriolar satellite protein): ISO from ClinVar PMID:16783569
- Tmem67 (transmembrane protein 67): ISO from CTD; ISO from ClinVar PMID:17576681; ISO PMID:19058225; 1 more

Further genes annotated to more specific terms (2):
- Cc2d2a (coiled-coil and C2 domain containing 2A)
- Rpgrip1l (Rpgrip1-like)

Identifier: DOID:0111589
Synonyms: cerebellar vermis hypo-aplasia, oligophrenia, ataxia congenital, coloboma, and hepatic fibrosis; cerebellar vermis hypo-aplasia, oligophrenia, congenital ataxia, ocular coloboma, and hepatic fibrosis; Gentile syndrome; Joubert syndrome with congenital hepatic fibrosis; Joubert syndrome with hepatic defect; JS-H
Parent terms: is a autosomal recessive disease; is a coloboma; is a cholestasis; is a syndrome; is a liver disease; is a Ataxia; is a Multiple Abnormalities
Child terms with annotated genes: COACH Syndrome 1 (3); COACH Syndrome 2 (1); COACH Syndrome 3 (1)
